Organism: Homo sapiens
Source: Enrichr library Rare Diseases GeneRIF Gene Lists
Set type: genes associated with a disease
Resource: https://www.ncbi.nlm.nih.gov/gene/about-generif

Genes (128):
SSTR2, KL, HTR2C, RNPC3, NR3C1, CRHR1, SFRP4, TERT, PRDM2, DRD2, LEP, SDHA, BBS1, VDR, PROP1, CYP19A1, AIP, POMC, ESR1, AHR, GLI2, GPR101, LHX3, GHRL, SLC6A4,
CCNB1, ABCC9, MIR126, SERPINA6, AVPR2, FKBP5, CTNNB1, BBS7, MGMT, TGFB1, CIRBP, SMAD3, POU1F1, XRCC4, ADIPOQ, COL1A1, GNAS, ARL13B, MEG3, SDHB, ERBB2, SOX3, MTHFR, MSH6, EZH2,
BDNF, CRH, CEP290, PDE4A, CFAP418, LHX4, BBS4, ADAM12, NR0B1, MIR26A1, MMP9, CCND1, EPCAM, BRAF, PRKCD, SHH, SPARC, CXCR4, HMGA1, CDKN1B, PROKR2, MEN1, SDHD, KLK10, CPLANE1,
IGSF1, MKI67, NMU, SOD2, GH1, GHRH, HCRT, SIRT1, TP53, HIF1A, FOXA2, PRLR, BBS10, BMP2, GHRHR, FGFR4, IL10, CCDC28B, STAT3, NR5A1, IGFBP3, NUCB2, FGF2, PTTG1, ARL6,
BBS12, GHR, PRL, PAX6, APOE, USP8, HESX1, FOLR1, MTOR, MKKS, BBS9, LGALS3, FSHR, AVP, VEGFA, FNDC5, IL6, SSTR5, CABLES1, IFT172, CXCL12, OTX2, IGF1, HMGA2, PRKACA,
EGFR, BBS2, NKX2-1

Gene set: Hypothalamic dysfunction
